GO term: dolichyl-phosphate-mannose-protein mannosyltransferase activity
Species: Canis lupus familiaris
Database: Gene Ontology annotations
Description: Catalysis of the reaction: dolichyl phosphate D-mannose + protein = dolichyl phosphate + O-D-mannosylprotein.
Identifier: GO:0004169
Synonyms: dolichyl-phosphate-mannose-protein O-mannosyltransferase activity; protein O-mannosyltransferase activity
Parent terms: is a mannosyltransferase activity; is a catalytic activity, acting on a protein
Aspect: molecular function
Evidence codes: IBA biological aspect of ancestor; IEA electronic annotation

Genes annotated directly (2):
- POMT2 (protein O-mannosyltransferase 2): enables, IEA; IBA
- POMT1 (protein O-mannosyltransferase 1): contributes to, IEA | enables, IEA; IBA

Genes annotated directly: enables, IEA (5):
TMEM260, TMTC1, TMTC4, TMTC2, TMTC3
